antibody-specificity
Homo sapiens, Harmonizome dataset Phosphosite Textmining Biological Term Annotations

Set type: biological term
Association: protein-biological term associations by occurrence of biological term in abstracts of publications describing phosphosite on protein
Measurement: association by text-mining

Genes (104):
ADRB2, AKT1, AQP2, AQP5, ATF2, BCR, BTK, CAV2, CBL, CD22, CDC37, CFL1, CPEB1, CREB1, CSF1R, CTNND1, DPYSL2, DPYSL3, DSTN, DYRK1A, EIF4EBP1, EPOR, ERBB2, ERBB3, ESR1,
FLNC, FOXO1, FSCN1, GABRG2, GJA1, GORASP2, GRIA1, GRIA2, GRIN1, GSK3B, H1-2, H1-5, IKBKB, INSR, IRF3, IRF7, IRS1, KCNIP3, KIF11, KRT6C, KRT8, LAT, LCP2, LIPE, MAP2K1,
MAP3K3, MAPK1, MAPK3, MAPT, MARCKS, MBP, MET, MINK1, MYBPC3, MYH9, MYL12B, NCF2, NEFL, NFATC4, NPM1, PAK1, PDE5A, PDGFRB, PLCG1, PLIN1, PPP1R12A, PPP1R1B, PRKCD, PTK2, PTK2B,
PTPRA, RB1, RET, RIPK2, RPH3A, RPS6, SLC12A2, SLC14A2, SLC9A3, SMAD3, SMAD5, SNCA, SPACA1, SRC, SSTR2, SSTR5, STAT5A, STMN1, STX1A, STX1B, STXBP1, TARDBP, TH, TP53, TSC2,
WAS, WNK1, XRCC4, ZAP70
